Abnormality of upper lip
Homo sapiens, DisGeNET, all sources

UMLS: C4025884
Class: Anatomical Abnormality

Score 0.1 to 0.3 (6):
KIF1A HIC1 PAFAH1B1 TFAP2A YWHAE ZNHIT3
